GO term: dTMP salvage
Species: Arabidopsis thaliana
Database: Gene Ontology annotations
Description: Any process which produces dTMP, deoxyribosylthymine monophosphate (2'-deoxyribosylthymine 5'-phosphate) without de novo synthesis.
Identifier: GO:0036198
Parent terms: is a dTMP biosynthetic process; is a pyrimidine deoxyribonucleotide salvage
Aspect: biological process
Evidence codes: IBA biological aspect of ancestor

Genes annotated directly (2):
- TK1a (Thymidine kinase): involved in, IBA
- TK1b (Thymidine kinase): involved in, IBA
